GO term: tRNA-guanosine(34) queuine transglycosylase activity
Species: Xenopus tropicalis
Database: Gene Ontology annotations
Description: Catalysis of the reaction: guanosine34 in tRNA + queuine = guanine + queuosine34 in tRNA.
Identifier: GO:0008479
Synonyms: eTGT; queuine tRNA-ribosyltransferase; queuine(34) transfer ribonucleate ribosyltransferase; tRNA-guanosine(34) queuine transglycosylase
Parent terms: is a pentosyltransferase activity; is a catalytic activity, acting on a tRNA
Aspect: molecular function
Evidence codes: IBA biological aspect of ancestor; IEA electronic annotation; ISS sequence or structural similarity

Genes annotated directly (3):
- qtrt1 (queuine tRNA-ribosyltransferase 1): enables, IEA; ISS; IBA
- qtrt2 (queuine tRNA-ribosyltransferase accessory subunit 2): enables, IEA
- qng1 (Q-nucleotide N-glycosylase 1): enables, IEA
